Disease: Charcot-Marie-Tooth disease type 2R
Species: Xenopus laevis
Database: Alliance of Genome Resources disease annotations
Description: A Charcot-Marie-Tooth disease type 2 that has material basis in homozygous or compound heterozygous mutation in the TRIM2 gene on chromosome 4q.
Identifier: DOID:0110161
Synonyms: CHARCOT-MARIE-TOOTH DISEASE, AXONAL, AUTOSOMAL RECESSIVE, TYPE 2R; Charcot-Marie-Tooth disease, axonal, type 2R; CHARCOT-MARIE-TOOTH NEUROPATHY, AXONAL, TYPE 2R; Charcot-Marie-Tooth neuropathy, type 2R; CMT2R
Parent terms: is a Charcot-Marie-Tooth disease type 2; is a autosomal recessive disease
Evidence codes: IEA electronic annotation

Associated genes (2):
- trim2.S (tripartite motif containing 2 S homeolog): implicated via orthology, IEA based on TRIM2 (Hsa)
- trim2.L (tripartite motif containing 2 L homeolog): implicated via orthology, IEA based on TRIM2 (Hsa)
